# BL1035 (KDM1)

Organism: Homo sapiens
Source: Harmonizome dataset NURSA Protein Complexes
Set type: protein complex
Association: protein-protein complex associations by identification of protein in complex recovered using IP-MS
Measurement: protein complex by immuno-precipitation followed by mass spectrometry

Genes (330):
FIP1L1, DDX3Y, SNRNP200, WAPL, EIF2S2, RPLP1, EXOSC6, LDHA, DNTTIP1, GATAD2B, DDX50, TMPO, SF3B3, EEF1A2, POLR1G, RPL19, YBX3, SCML2, QRICH1, RPL18, RUVBL1, H4C16, PUF60, DIDO1, U2AF1,
EIF2S3, KCTD15, SLTM, LRCH1, RPL12, PRC1, PSPC1, TUBB2A, NHP2, ANAPC7, RPL10, RCOR2, ANAPC1, IARS1, RFC2, RCOR1, HNRNPAB, CHD4, H1-3, CTBP1, MRE11, RPS2, HSPA1B, RFC3, CLASP1,
RPL7, FUS, PCBP2, NONO, EIF2B2, RPL7A, NOP2, SAMD1, HNRNPA2B1, RPS13, HNRNPA3, GSE1, EIF4A3, PDS5A, RPL4, RAD50, KDM1A, XPO4, RPS4X, DDX5, RPS17, CRTC3, HDAC1, USP7, KIFC1,
POLR1A, LDB2, HNRNPK, SFPQ, NUCLEOLIN, DHX9, DYNC1H1, HMG20B, TRIM21, ACTB, GTF2I, UBTF, HNRNPA0, POLR1E, ELOA, RIF1, CDK9, UTP18, IQGAP1, ANLN, LARS1, RPL9, ZMYND8, ENO1, HDLBP,
SCRIB, NOP58, HDAC2, RPS27A, TOP2B, MTREX, PHF21A, GTF2H2B, EIF2B3, PTBP1, HNRNPU, PARP1, DDX21, PCM1, NCOR1, RPLP0, RFC4, EXOSC10, APPL1, KIF11, H4C1, RFC5, G3BP1, HRNR, TKT,
PHF8, EXOSC8, CDSN, RREB1, TUBB4B, BRCC3, DDB1, EXOSC9, RPLP2, RPS3A, TUBA1C, PRDM2, CNOT10, TOX4, MDC1, PRDX2, DLG5, PKM, POLR1C, TOP2A, TBL3, GTF3C2, HSP90AA1, CSNK1A1, UBA1,
HCFC1, PBRM1, TRIM56, ANAPC4, SEMG1, HSPA8, RPS14, POLDIP3, RPL37A, KHDRBS1, PRPF19, RPS4Y1, CTBP2, VTA1, MAP4, HMG20A, RCOR3, ALDOA, S100A9, NPM1, TRIP13, HSPD1, RPL35, CKAP5, SRP14,
SFMBT1, PARP4, SF3B1, HNRNPA1, PCBP1, SCAF11, SEPTIN2, MDM4, RPS8, TP53BP1, TUBA1B, BYSL, SUPT16H, MYH9, NOP56, CNOT11, H1-1, PGK1, SEPTIN6, PRPF8, DARS1, CDC23, FHL3, SEPTIN9, L3MBTL3,
RPL31, PJA2, PRPF6, WTAP, ZMYM2, WDR82, EEF1A1, ZNF677, TCOF1, RBM28, GLYR1, PPP2CA, CAPRIN1, TCP1, XRCC6, GIT1, RPS18, SMU1, ZNF516, HNRNPR, TOP1, CHMP5, SYNCRIP, ARHGEF2, NPAT,
EIF2S1, RBM25, HSPA2, DYNLL2, USP28, ACTC1, ZNF217, HSPA1L, TUBB6, RBM39, RPL21, SQSTM1, RPL6, RPL23, G3BP2, EFTUD2, ZNF687, DDX17, IGFBP3, EWSR1, EPRS1, PDCD10, PRKDC, WDR5, LDHB,
EIF2B5, ANXA2, RPL13, EIF2B1, GTF3C5, MKI67, H2AC8, PSMD2, TRIM28, RARS1, IK, TUBB, SMC1A, SCYL2, NOL4L, PFKP, RFC1, NBN, ZNF592, HSPA5, KPNB1, PDZD8, ZMYM3, NOLC1, DCTPP1,
HSPA6, H2AC18, RBMXL1, H2BC10, RPL29, HSPB1, CDC27, RPS3, EIF2B4, SAPCD2, PPP1R10, CLASP2, TSR1, TAF15, DCD, GAPDH, ARHGEF7, XRCC5, FLG2, RBM15, TUBA3E, VIM, TPI1, PAFAH1B2, MVP,
ANAPC2, ALYREF, HNRNPM, FASN, TPR, RPRD2, SMC3, RPS23, UBR5, KIF23, MATR3, HSP90AB1, RPL11, PSMD3, LMNA, MYSM1, TARDBP, CCDC91, YBX1, NAP1L1, HNRNPD, SLC10A7, DKC1, DOCK7, HSPA9,
CDC16, ANAPC5, NUMA1, GPR82, WIZ
